DNA-directed DNA polymerase activity
Macaca mulatta, Gene Ontology annotations

Catalysis of the reaction: deoxynucleoside triphosphate + DNA(n) = diphosphate + DNA(n+1); DNA-template-directed extension of the 3'-end of a DNA strand by one nucleotide at a time.

Identifier: GO:0003887
Parent terms: is a DNA polymerase activity
Aspect: molecular function
Evidence codes: IBA biological aspect of ancestor; IEA electronic annotation

Genes annotated directly (2):
- POLD3 (DNA polymerase delta 3, accessory subunit): contributes to, IBA
- POLD4 (DNA polymerase delta 4, accessory subunit): contributes to, IBA

Genes annotated directly: enables, IEA; IBA (9):
- POLA1 (DNA polymerase alpha 1, catalytic subunit)
- POLB (DNA polymerase beta)
- POLH (DNA polymerase eta)
- POLI (DNA polymerase iota)
- POLK (DNA polymerase kappa)
- POLL (DNA polymerase lambda)
- PRIMPOL (primase and DNA directed polymerase)
- REV1 (REV1 DNA directed polymerase)
- REV3L (REV3 like, DNA directed polymerase zeta catalytic subunit)

Genes annotated directly: enables, IBA; IEA (6):
POLQ, POLM, POLN, POLG, LOC719262, POLE

Genes annotated directly: enables, IEA (30):
A0A5F7Z7S6, A0A5F7Z8Z3, A0A5F7ZA72, A0A5F7ZBV9, A0A5F7ZDG8, A0A5F7ZIA3, A0A5F7ZKA1, A0A5F7ZPG5, A0A5F7ZV64, A0A5F7ZX02, A0A5F7ZY91, A0A5F7ZZ33, A0A5F7ZZ89, A0A5F8A0F8, A0A5F8A103, A0A5F8A5A2, A0A5F8A7E5, A0A5F8ACK1, A0A5F8AFW1, A0A5F8AGL5, A0A5F8AGV2, A0A5F8ALF4, A0A5F8ALL2, A0A5F8AR17, A0A5F8ARJ5,
DNTT, NYNRIN, POLD1, POLG2, TERT
